# bad

Organism: Homo sapiens
Source: Harmonizome dataset GeneRIF Biological Term Annotations
Set type: biological term
Association: gene-biological term associations from literature-supported statements describing functions of genes
Measurement: association by literature curation

BCL2-associated agonist of cell death. The protein encoded by this gene is a member of the BCL-2 family. BCL-2 family members are known to be regulators of programmed cell death. This protein positively regulates cell apoptosis by forming heterodimers with BCL-xL and BCL-2, and reversing their death repressor activity. Proapoptotic activity of this protein is regulated through its phosphorylation. Protein kinases AKT and MAP kinase, as well as protein phosphatase calcineurin were found to be involved in the regulation of this protein. Alternative splicing of this gene results in two transcript variants which encode the same isoform. [provided by RefSeq, Jul 2008] (NCBI Entrez Gene Database, 572)

Genes (91):
HDGF, VDR, HSPB2, BRAF, SNCA, HUS1, FAM32A, MAPT, PIM2, CRP, GSTP1, ZMYM2, ANGPT2, VIM, ESR2, RAF1, PRKCI, MAPK1, ENDOG, ERBB2, TP53, CDK2AP1, RELN, BIRC5, EGFR,
RELA, BIRC3, PTH, MN1, YWHAE, FGFR1, FOXO3, IGF1, AREG, MLLT11, BCL2L14, CDKN1A, PPARA, PAK1, VIP, BAX, REG1A, MAP4K3, APAF1, ALOX5, BID, BBC3, BAD, BCL2L11, PHB1,
TNF, YWHAQ, NPM1, BAK1, AKT1, PARP1, DEPDC1, NME1, CAVIN3, CCND1, MTHFR, FAS, IL4, IGF1R, IL6, CASR, ARRB2, PRMT1, BCL2, THEM4, CAV1, HMOX1, TP73, HIF1A, PRKG1,
MCL1, EGF, MDM2, LGALS1, YWHAB, STAT3, PDGFC, BMF, S100B, FHIT, TNFSF10, SMYD2, XIAP, HSPA4, PIM1, BCL2L1
